Organism: Xenopus laevis
Source: Gene Ontology annotations
Aspect: molecular function
Evidence codes: IEA electronic annotation

Genes annotated directly (2):
- agtr1.L: enables, IEA
- gper1.S (G protein-coupled estrogen receptor 1 S homeolog): enables, IEA

GO term: angiotensin type I receptor activity
An angiotensin receptor activity that acts via Gq-mediated activation of phospholipase C followed by phosphoinositide hydrolysis and Ca2+ signaling, and may act via additional signaling mechanisms.
Identifier: GO:0001596
Synonyms: PLC-activating angiotensin receptor activity
Parent terms: is a angiotensin receptor activity
